methyltransferases
Homo sapiens, Harmonizome dataset GeneRIF Biological Term Annotations

Set type: biological term
Association: gene-biological term associations from literature-supported statements describing functions of genes
Measurement: association by literature curation

Genes (52):
- TWIST1 (twist family bHLH transcription factor 1)
- MIR185 (microRNA 185)
- CDH1 (cadherin 1)
- ASH1L (ASH1 like histone lysine methyltransferase)
- ETFBKMT (electron transfer flavoprotein subunit beta lysine methyltransferase)
- FUS (FUS DNA/RNA binding protein)
- MECOM (MDS1 and EVI1 complex locus)
- CARM1 (coactivator associated arginine methyltransferase 1)
- HCFC1 (host cell factor C1)
- PRMT3 (protein arginine methyltransferase 3)
- PRMT6 (protein arginine methyltransferase 6)
- MIR29C (microRNA 29c)
- DNMT1 (DNA methyltransferase 1)
- CXXC1 (CXXC finger protein 1)
- KMT2D (lysine methyltransferase 2D)
- NSD2 (nuclear receptor binding SET domain protein 2)
- EEF1AKMT3 (EEF1A lysine methyltransferase 3)
- DNMT3A (DNA methyltransferase 3 alpha)
- DNMT3B (DNA methyltransferase 3 beta)
- SUV39H2 (SUV39H2 histone lysine methyltransferase)
- NFE2L2 (NFE2 like bZIP transcription factor 2)
- BTG2 (BTG anti-proliferation factor 2)
- PRDM16 (PR/SET domain 16)
- MIR29B1 (microRNA 29b-1)
- TLR3 (toll like receptor 3)
- PRMT1 (protein arginine methyltransferase 1)
- CEBPD (CCAAT enhancer binding protein delta)
- SUV39H1 (SUV39H1 histone lysine methyltransferase)
- EHMT1 (euchromatic histone lysine methyltransferase 1)
- RUVBL1 (RuvB like AAA ATPase 1)
- PRMT8 (protein arginine methyltransferase 8)
- MDM2 (MDM2 proto-oncogene)
- EZH2 (enhancer of zeste 2 polycomb repressive complex 2 subunit)
- MIR148B (microRNA 148b)
- CDKN2A (cyclin dependent kinase inhibitor 2A)
- KMT5A (lysine methyltransferase 5A)
- MIR152 (microRNA 152)
- FTL (ferritin light chain)
- GCG (glucagon)
- HDAC1 (histone deacetylase 1)
- SUZ12 (SUZ12 polycomb repressive complex 2 subunit)
- SETD1A (SET domain containing 1A, histone lysine methyltransferase)
- IWS1 (interacts with SUPT6H, CTD assembly factor 1)
- EHMT2 (euchromatic histone lysine methyltransferase 2)
- SETD2 (SET domain containing 2, histone lysine methyltransferase)
- RARB (retinoic acid receptor beta)
- HELLS (helicase, lymphoid specific)
- SNAI1 (snail family transcriptional repressor 1)
- KMT2A (lysine methyltransferase 2A)
- NSD1 (nuclear receptor binding SET domain protein 1)
- SFTPA1 (surfactant protein A1)
- YY1 (YY1 transcription factor)
